# carboxylesterase activity

Organism: Homo sapiens
Source: Gene Ontology annotations
Aspect: molecular function
Evidence codes: EXP inferred from experiment; IBA biological aspect of ancestor; IDA direct assay; IEA electronic annotation; TAS traceable author statement

Catalysis of the reaction: a carboxylic ester + H2O = a carboxylate + an alcohol + H+.

Genes annotated directly (9):
- CES2 (carboxylesterase 2): enables, IDA (part of prostaglandin metabolic process) PMID:21049984; EXP PMID:9169443; TAS; IEA; 1 more
- TNFAIP6 (TNF alpha induced protein 6): enables, IDA PMID:16873769; IDA PMID:20463016
- CES3 (carboxylesterase 3): enables, IEA; IBA
- ALDH2 (aldehyde dehydrogenase 2 family member): enables, IDA PMID:19506075
- OVCA2 (OVCA2 serine hydrolase domain containing): enables, IDA PMID:32182256; IEA
- CES1 (carboxylesterase 1): enables, IDA (occurs in monocyte; occurs in liver; occurs in macrophage) PMID:18762277; EXP PMID:7980644; IDA PMID:8218228; EXP PMID:9169443; 3 more
- CES1P1 (carboxylesterase 1 pseudogene 1): enables, IBA
- CES4A (carboxylesterase 4A): enables, IBA
- CES5A (carboxylesterase 5A): enables, IEA; IBA

Genes annotated directly: enables, IEA (4):
PNPLA4, CEL, FAAH, ABHD2

Identifier: GO:0106435
Parent terms: is a carboxylic ester hydrolase activity
